SN-38
Homo sapiens, DGIdb

Targets (25):
- UGT1A4 (UDP glucuronosyltransferase family 1 member A4): PharmGKB
- ABCC2 (ATP binding cassette subfamily C member 2): PharmGKB
- TOP1 (DNA topoisomerase I): DTC, PharmGKB
- HDAC1 (histone deacetylase 1): DTC
- ABCG2 (ATP binding cassette subfamily G member 2 (JR blood group)): PharmGKB
- UGT1A10 (UDP glucuronosyltransferase family 1 member A10): PharmGKB
- CES2 (carboxylesterase 2): PharmGKB
- TP53 (tumor protein p53): JAX-CKB
- UGT1A3 (UDP glucuronosyltransferase family 1 member A3): PharmGKB
- SLCO1B1 (solute carrier organic anion transporter family member 1B1): PharmGKB
- HDAC6 (histone deacetylase 6): DTC
- HDAC7 (histone deacetylase 7): DTC
- UGT1A8 (UDP glucuronosyltransferase family 1 member A8): PharmGKB
- HDAC3 (histone deacetylase 3): DTC
- HDAC4 (histone deacetylase 4): DTC
- HDAC10 (histone deacetylase 10): DTC
- HDAC8 (histone deacetylase 8): DTC
- UGT1A9 (UDP glucuronosyltransferase family 1 member A9): PharmGKB
- BCHE (butyrylcholinesterase): PharmGKB
- HDAC2 (histone deacetylase 2): DTC
- HDAC11 (histone deacetylase 11): DTC
- CES1 (carboxylesterase 1): PharmGKB
- HDAC9 (histone deacetylase 9): DTC
- UGT1A6 (UDP glucuronosyltransferase family 1 member A6): PharmGKB
- HDAC5 (histone deacetylase 5): DTC
